# PSMB9

Organism: Homo sapiens
Source: Harmonizome dataset Pathway Commons Protein-Protein Interactions
Set type: interacting protein
Association: protein-protein associations from low-throughput or high-throughput protein-protein interaction data
Measurement: association by data aggregation

proteasome (prosome, macropain) subunit, beta type, 9. The proteasome is a multicatalytic proteinase complex with a highly ordered ring-shaped 20S core structure. The core structure is composed of 4 rings of 28 non-identical subunits; 2 rings are composed of 7 alpha subunits and 2 rings are composed of 7 beta subunits. Proteasomes are distributed throughout eukaryotic cells at a high concentration and cleave peptides in an ATP/ubiquitin-dependent process in a non-lysosomal pathway. An essential function of a modified proteasome, the immunoproteasome, is the processing of class I MHC peptides. This gene encodes a member of the proteasome B-type family, also known as the T1B family, that is a 20S core beta subunit. This gene is located in the class II region of the MHC (major histocompatibility complex). Expression of this gene is induced by gamma interferon and this gene product replaces catalytic subunit 1 (proteasome beta 6 subunit) in the immunoproteasome. Proteolytic processing is required to generate a mature subunit. [provided by RefSeq, Mar 2010] (NCBI Entrez Gene Database, 5698)

Genes (103):
- ABCB5 (ATP binding cassette subfamily B member 5)
- AMER1 (APC membrane recruitment protein 1)
- ANAPC1 (anaphase promoting complex subunit 1)
- ANAPC10 (anaphase promoting complex subunit 10)
- ANAPC11 (anaphase promoting complex subunit 11)
- ANAPC2 (anaphase promoting complex subunit 2)
- ANAPC4 (anaphase promoting complex subunit 4)
- ANAPC5 (anaphase promoting complex subunit 5)
- ANAPC7 (anaphase promoting complex subunit 7)
- APC (APC regulator of Wnt signaling pathway)
- AXIN1 (axin 1)
- BTRC (beta-transducin repeat containing E3 ubiquitin protein ligase)
- BUB1B (BUB1 mitotic checkpoint serine/threonine kinase B)
- BUB3 (BUB3 mitotic checkpoint protein)
- CCNA1 (cyclin A1)
- CCNA2 (cyclin A2)
- CCNE1 (cyclin E1)
- CCNE2 (cyclin E2)
- CDC16 (cell division cycle 16)
- CDC20 (cell division cycle 20)
- CDC23 (cell division cycle 23)
- CDC26 (cell division cycle 26)
- CDC27 (cell division cycle 27)
- CDK1 (cyclin dependent kinase 1)
- CDK2 (cyclin dependent kinase 2)
- CKS1B (CDC28 protein kinase regulatory subunit 1B)
- CSNK1A1 (casein kinase 1 alpha 1)
- CUL1 (cullin 1)
- CUL3 (cullin 3)
- CUL5 (cullin 5)
- ELOB (elongin B)
- ELOC (elongin C)
- ESR1 (estrogen receptor 1)
- FZR1 (fizzy and cell division cycle 20 related 1)
- GLI3 (GLI family zinc finger 3)
- GRIP1 (glutamate receptor interacting protein 1)
- GSK3B (glycogen synthase kinase 3 beta)
- HECW1 (HECT, C2 and WW domain containing E3 ubiquitin protein ligase 1)
- HNRNPD (heterogeneous nuclear ribonucleoprotein D)
- ITCH (itchy E3 ubiquitin protein ligase)
- KLHL12 (kelch like family member 12)
- MAD2L1 (mitotic arrest deficient 2 like 1)
- NCOA1 (nuclear receptor coactivator 1)
- NCOA2 (nuclear receptor coactivator 2)
- NCOA3 (nuclear receptor coactivator 3)
- NFKB1 (nuclear factor kappa B subunit 1)
- NUMB (NUMB endocytic adaptor protein)
- OAZ1 (ornithine decarboxylase antizyme 1)
- OAZ2 (ornithine decarboxylase antizyme 2)
- OAZ3 (ornithine decarboxylase antizyme 3)
- POLR2A (RNA polymerase II subunit A)
- POMP (proteasome maturation protein)
- PPP2CA (protein phosphatase 2 catalytic subunit alpha)
- PPP2CB (protein phosphatase 2 catalytic subunit beta)
- PPP2R1A (protein phosphatase 2 scaffold subunit Aalpha)
- PPP2R1B (protein phosphatase 2 scaffold subunit Abeta)
- PPP2R5A (protein phosphatase 2 regulatory subunit B'alpha)
- PPP2R5B (protein phosphatase 2 regulatory subunit B'beta)
- PPP2R5C (protein phosphatase 2 regulatory subunit B'gamma)
- PPP2R5D (protein phosphatase 2 regulatory subunit B'delta)
- PPP2R5E (protein phosphatase 2 regulatory subunit B'epsilon)
- PRICKLE1 (prickle planar cell polarity protein 1)
- PSMA1 (proteasome 20S subunit alpha 1)
- PSMA2 (proteasome 20S subunit alpha 2)
- PSMA3 (proteasome 20S subunit alpha 3)
- PSMA4 (proteasome 20S subunit alpha 4)
- PSMA5 (proteasome 20S subunit alpha 5)
- PSMA6 (proteasome 20S subunit alpha 6)
- PSMA7 (proteasome 20S subunit alpha 7)
- PSMB1 (proteasome 20S subunit beta 1)
- PSMB10 (proteasome 20S subunit beta 10)
- PSMB2 (proteasome 20S subunit beta 2)
- PSMB3 (proteasome 20S subunit beta 3)
- PSMB4 (proteasome 20S subunit beta 4)
- PSMB5 (proteasome 20S subunit beta 5)
- PSMB6 (proteasome 20S subunit beta 6)
- PSMB7 (proteasome 20S subunit beta 7)
- PSMB8 (proteasome 20S subunit beta 8)
- PSMC5 (proteasome 26S subunit, ATPase 5)
- PSME1 (proteasome activator subunit 1)
- PSME2 (proteasome activator subunit 2)
- RBX1 (ring-box 1)
- REL (REL proto-oncogene, NF-kB subunit)
- RELA (RELA proto-oncogene, NF-kB subunit)
- RNF146 (ring finger protein 146)
- RPS27A (ribosomal protein S27a)
- SKP1 (S-phase kinase associated protein 1)
- SKP2 (S-phase kinase associated protein 2)
- SMURF2 (SMAD specific E3 ubiquitin protein ligase 2)
- SRC (SRC proto-oncogene, non-receptor tyrosine kinase)
- SUFU (SUFU negative regulator of hedgehog signaling)
- TAF1 (TATA-box binding protein associated factor 1)
- TAP1 (transporter 1, ATP binding cassette subfamily B member)
- TAP2 (transporter 2, ATP binding cassette subfamily B member)
- TFF1 (trefoil factor 1)
- TNKS (tankyrase)
- TNKS2 (tankyrase 2)
- UBA52 (ubiquitin A-52 residue ribosomal protein fusion product 1)
- UBB (ubiquitin B)
- UBC (ubiquitin C)
- UBE2C (ubiquitin conjugating enzyme E2 C)
- UBE2D1 (ubiquitin conjugating enzyme E2 D1)
- UBE2E1 (ubiquitin conjugating enzyme E2 E1)

Link: http://www.ncbi.nlm.nih.gov/gene/5698
